Mycotoxins
Homo sapiens, Harmonizome dataset CTD Gene-Chemical Interactions

Poisonous substance produced by fungi. (Chemical Entities of Biological Interest Ontology, CHEBI_25442)

Link: http://ctdbase.org/detail.go?type=chem&acc=D009183
Set type: chemical
Association: gene-chemical associations by manual literature curation
Measurement: association by literature curation

Genes (7):
CCL3, CXCL1, CXCL10, CXCL2, IFNG, PGR, TNF
